# HP_ABNORMAL_RENAL_INTERSTITIAL_MORPHOLOGY

Organism: Homo sapiens
Source: MSigDB 2026.2.Hs, Human Phenotype Ontology

Abnormal renal interstitial morphology. Any structural anomaly of the interstitium of the kidney. The renal interstitium is defined as the intertubular, extraglomerular, extravascular space of the kidney. It is bounded on all sides by tubular and vascular basement membranes and is filled with cells, extracellular matrix, and interstitial fluid. [PMID:25813241]

Members (66):
SLC37A4, METTL27, PSKH1, BUD23, HLA-DRB1, BTNL2, DPH1, SLC7A7, CTNS, BSND, TULP3, ACP5, APOA4, PTPRO, IFT140, FOXC2, DNAJC30, DCDC2, ALMS1, NPHP1, TMEM270, CLCNKB, SLC12A3, BAZ1B, NDUFAF6,
RFC2, MMUT, RPGRIP1L, NPHP3, CLCN5, OAS2, IFT122, REN, STX1A, UMOD, NCF1, PUS3, TMEM67, ELN, CEP83, ALG5, LAMB2, EIF4H, FKBP6, NPHP4, GTF2IRD2, IFT54, CPT2, LIMK1, GTF2IRD1,
ANTXR1, SLC30A9, MUC1, GTF2I, WDR19, DPH2, MRPL3, FOXP3, PKHD1, GBE1, TBL2, FAN1, CLIP2, VPS37D, INVS, BCS1L

Exact source: HP:0032581
